# S-adenosylmethionine biosynthetic process

Organism: Mus musculus
Source: Gene Ontology annotations
Aspect: biological process
Evidence codes: IBA biological aspect of ancestor; IDA direct assay; IEA electronic annotation; ISO sequence orthology; ISS sequence or structural similarity

The chemical reactions and pathways resulting in the formation of S-adenosylmethionine, S-(5'-adenosyl)-L-methionine, an important intermediate in one-carbon metabolism.

Genes annotated directly (4):
- Mat1a (methionine adenosyltransferase 1A): involved in, IEA; ISS; IBA; ISO
- Mat2a (methionine adenosyltransferase 2A): acts upstream of or within, IDA PMID:12023972 | involved in, IEA; IBA; ISO
- Mat2b (methionine adenosyltransferase 2 non-catalytic beta subunit methionine): involved in, ISS; IBA; IEA; ISO
- Mettl16 (methyltransferase 16, N6-methyladenosine): acts upstream of, ISO

Identifier: GO:0006556
Synonyms: S-adenosyl methionine biosynthesis; S-adenosyl methionine biosynthetic process; S-adenosylmethionine anabolism; S-adenosylmethionine biosynthesis; S-adenosylmethionine formation; S-adenosylmethionine synthesis
Parent terms: is a sulfur compound biosynthetic process; is a S-adenosylmethionine metabolic process
